regulation of G1/S transition of mitotic cell cycle
Macaca mulatta, Gene Ontology annotations

Any signaling pathway that modulates the activity of a cell cycle cyclin-dependent protein kinase to modulate the switch from G1 phase to S phase of the mitotic cell cycle.

Identifier: GO:2000045
Parent terms: is a regulation of mitotic cell cycle phase transition; is a regulation of cell cycle G1/S phase transition
Regulates: regulates G1/S transition of mitotic cell cycle
Child terms with annotated genes: positive regulation of G1/S transition of mitotic cell cycle (28); negative regulation of G1/S transition of mitotic cell cycle (34)
Aspect: biological process
Evidence codes: IBA biological aspect of ancestor; IEA electronic annotation

Genes annotated directly (6):
- CDKN1A (cyclin dependent kinase inhibitor 1A): involved in, IBA; IEA
- CDKN2C (cyclin dependent kinase inhibitor 2C): involved in, IBA; IEA
- LOC709988: involved in, IBA; IEA
- PLK5 (polo like kinase 5 (inactive)): involved in, IBA
- PSME1 (proteasome activator subunit 1): involved in, IBA
- PSME3 (proteasome activator subunit 3): involved in, IBA

Genes annotated directly: involved in, IEA (15):
CCND1, APPL2, APPL1, INO80, TIGAR, KIF14, AMBRA1, TM4SF5, MNAT1, CDK7, CCNH, CCND2, CDKN1B, CDKN2D, PTPN6

Further genes annotated to more specific terms (57):
ACVR1 ADAM17 ADAMTS1 AIF1 ANKRD17 APC BRD7 CCND3 CCNE1 CCNE2 CDC73 CDK2AP2 CDKN1C CPAP CPSF3 CRLF3 DACT1 DCUN1D3 DDX3X DLG1 E2F7 EIF4G1 FBXO31 FGF10 FHL1
GPNMB INHBA KANK2 KLF4 KMT2E LSM10 LSM11 MBLAC1 MTBP PLCB1 PLK3 PRKDC RB1 RBL1 RBL2 RDX RFWD3 RGCC RPA2 RPS27L RPTOR RRM1 RRM2 SASS6 SDE2
STIL STOX1 TFDP1 TFDP3 TP53 WAC ZNF655
